# EIF3F

Organism: Homo sapiens
Source: miEAA, miRTarBase mature

microRNAs (15):
hsa-miR-4252, hsa-miR-6889-3p, hsa-miR-106b-5p, hsa-miR-3116, hsa-miR-16-5p, hsa-miR-1271-3p, hsa-miR-550a-3-5p, hsa-miR-149-5p, hsa-miR-550a-5p, hsa-miR-550b-2-5p, hsa-miR-661, hsa-miR-320a-3p, hsa-miR-155-5p, hsa-miR-4436b-5p, hsa-miR-6807-5p
